GID8 (Saccharomyces cerevisiae): relations recorded in curated interaction databases

GID8 interacts with CCR4 (BioGRID) [PMID 29158339]; MCM7 (BioGRID) [PMID 25172955]; NAB2 (BioGRID) [PMID 19840948]; RAD53 (IntAct/BioGRID) [PMID 11805837].